Compound: PREDNICARBATE
Species: Homo sapiens
Database: DSigDB
Evidence: approved drug, ChEMBL activity

Targets (1):
- NFE2L2 (NFE2 like bZIP transcription factor 2): Potency 58.0 nM
